Organism: Caenorhabditis elegans
Source: Gene Ontology annotations
Aspect: biological process
Evidence codes: IBA biological aspect of ancestor; IMP mutant phenotype

Genes annotated directly (6):
- atn-1 (Alpha-actinin, sarcomeric): involved in, IBA
- csk-1 (Serine-threonine/tyrosine-protein kinase catalytic domain-containing protein;Tyrosine-protein kinase csk-1): involved in, IMP PMID:19210548
- cst-1 (Serine/threonine-protein kinase cst-1 37kDa subunit): involved in, IMP PMID:16751106
- dgn-1 (Dystroglycan 1): involved in, IBA
- dgn-2 (Peptidase S72 domain-containing protein): involved in, IBA
- pat-3 (Integrin beta pat-3): involved in, IMP PMID:8106547

Further genes annotated to more specific terms (47):
- aipl-1 (Anaphase-promoting complex subunit 4-like WD40 domain-containing protein)
- cul-3 (Cullin family profile domain-containing protein;Cullin neddylation domain-containing protein;Cullin-3)
- dyb-1 (Dystrobrevin-1)
- dyc-1 (Dystrophin-like protein 1)
- dys-1 (Dystrophin;Dystrophin-1)
- F53E2.2 (Actin-depolymerizing factor 1)
- fer-1 (C2 domain-containing protein;Sperm vesicle fusion protein fer-1)
- fli-1 (Protein flightless-1 homolog)
- hcp-2 (HoloCentric chromosome binding Protein)
- igdb-1 (Ig-like and fibronectin type-III domain-containing protein 1)
- igdb-2 (Ig-like and fibronectin type-III domain-containing protein 2)
- mei-1 (Meiotic spindle formation protein mei-1)
- mel-26 (Protein maternal effect lethal 26;Protein roadkill)
- mup-2 (Troponin T)
- myo-1 (Myosin-1)
- myo-2 (Myosin-2)
- myo-3 (Myosin-3)
- myo-5 (MYOsin heavy chain structural genes)
- myo-6 (Myosin motor domain-containing protein;Myosin_tail_1 domain-containing protein)
- nmy-3 (Myosin motor domain-containing protein)
- pat-10 (EF-hand domain-containing protein)
- pat-4 (Integrin-linked protein kinase homolog pat-4)
- pat-6 (Paralyzed arrest at two-fold protein 6)
- pfn-2 (Profilin-2)
- pfn-3 (Profilin-3)
- rho-1 (Ras-like GTP-binding protein rhoA)
- rnf-5 (E3 ubiquitin ligase rnf-5;RING finger protein 5;RING-type E3 ubiquitin transferase)
- sgn-1 (Sarcoglycan complex subunit protein)
- slo-1 (BK channel;Calcium-activated potassium channel slo-1)
- sorb-1 (SH3 domain-containing protein;Sorbin and SH3 domain-containing protein 1 homolog)
- stn-1 (Syntrophin-1)
- tmd-2 (Tropomodulin)
- tnt-2 (Troponin T)
- tnt-3 (TropoNin T;Troponin T)
- tnt-4 (Troponin T, skeletal muscle)
- unc-15 (Paramyosin)
- unc-22 (Twitchin;non-specific serine/threonine protein kinase)
- unc-27 (Troponin I 2)
- unc-45 (UNC-45/Cro1/She4 central domain-containing protein)
- unc-52 (Basement membrane proteoglycan;Basement membrane-specific heparan sulfate proteoglycan core protein;Ig-like domain-containing protein)
- unc-54 (Myosin-4)
- unc-78 (Actin-interacting protein 1)
- unc-82 (Protein kinase domain-containing protein)
- unc-89 (Muscle M-line assembly protein unc-89)
- unc-94 (Tropomodulin)
- unc-96 (CRE-UNC-96 protein)
- unc-98 (Zinc finger protein unc-98)

GO term: muscle cell development
The process whose specific outcome is the progression of a muscle cell over time, from its formation to the mature structure. Muscle cell development does not include the steps involved in committing an unspecified cell to the muscle cell fate.
Identifier: GO:0055001
Synonyms: muscle fiber development; muscle fibre development; myofiber development; myofibre development
Parent terms: is a cell development; part of muscle cell differentiation
Child terms with annotated genes: T-tubule organization (1); striated muscle cell development (47)
